Organism: Mus musculus
Source: miEAA, miRTarBase mature

microRNAs (2):
mmu-miR-122-5p mmu-miR-26a-5p

microRNA set: Cs
